Transcription factor: ZNF730 (zinc finger protein 730)
Species: Homo sapiens
Database: ChEA3 tissue library, pancreas
Content: genes co-expressed with the factor in samples of this tissue

Co-expressed genes (300):
MDGA2, ZNF732, RP11-255H23.2, ZNF578, ZNF93, CTD-2561J22.2, ZNF208, ZNF100, STAR, ZNF254, BAG4, AC078899.3, CCT8P1, ERBB4, WIF1, ZNF849P, CNKSR2, BNIP3P8, ZNF98, MTRNR2L4, RP11-359H18.2, CDR1, ZNF107, RP11-345I18.4, ZNF736P1Y,
ZNF680P1, NAP1L1P2, RP6-22P16.1, MTND5P29, RP11-561N12.2, RP11-608O8.2, ZNF733P, ST13P3, HMGB3P14, USP44, RPL7AP10, ZNF519P3, ZNF729, RP11-613H2.2, RP11-160A9.3, ACVR2B, CRHBP, RP11-340I6.5, EDA, RP11-347H15.2, HNRNPA1P23, SHLD2P2, AC073055.2, SHCBP1L, DDX6P2,
AC004938.5, ZNF723, STRBP, AKAP17BP, FUCA1P1, ZNF92, CCNL2P1, ZNF285, EIF2S2P5, SNX27, CMB9-14B22.1, ZNF92P2, RP4-791C19.1, SPMIP2, ST13P5, TSPYL1, MTND5P21, OPRK1, TPT1P11, DCUN1D3, HNRNPA1P28, RP11-114M5.1, TUBB4BP7, SALL3, MTND2P40,
HNRNPA1P27, RP11-39C10.1, RP3-341D10.1, NPM1P14, ERHP1, AC011043.2, AC011841.1, UBE2NL, GRM3, RP4-673D20.6, CTD-2538A21.1, RPL7P10, RP11-163G10.2, AC090453.1, ENO4, YWHAZP3, RHOXF2B, ZNF72BP, UBTFL9, DASS-23B5.1, UBTFL11, OR8B7P, MTND1P14, NDUFB4P2, HS3ST3B1,
OR2H2, SDHCP4, FZD3, RP11-104C4.6, ST13P18, ZNF676, GSTA9P, LYPD4, GTF2IRD2P1, RP11-420K14.1, AC073264.10, MYADML, ST13P4, PDGFA, CTAGE12P, HNRNPA1P26, RP11-488L18.4, ZBTB34, TMEM14EP, AC010733.5, RPL22P18, SVIL2P, CTD-3233P19.8, MARK2P8, PABPC1P1,
GLUD2, MARVELD2, ANOS2P, RNF122, TUBBP10, ZNF66, RP11-531F16.3, IL5RA, RP11-532L16.1, LMO3, RP11-474L11.5, DNAJB5P1, RP11-43P5.1, KCNIP4, TEKT3, RPS3AP5, ABC7-42418200C9.1, HSP90B3P, CDC42SE1, RPS3AP46, WNT3, RP5-928E24.4, CD3G, CDKL1, SDAD1P2,
GCM1, RP11-694O4.1, RP11-631M6.3, RPL7P36, USF1, MTND4P26, GAN, HMGN1P14, EFR3B, ARIH1, FGF8, SLC30A7, GPR85, CTD-2062F14.2, NDUFAF4P2, RP11-638L3.4, AC025263.3, TUBBP2, RP11-503N18.5, CDH7, TET1, EMX2, AC004386.4, VN1R8P, RP11-362F19.2,
RP11-159K7.1, GNAQP1, SRMP2, RPS2P45, RPGRIP1, GBP1P1, OTUD4P1, MYOG, SLC25A48, RP11-480O10.2, CDY7P, RP5-964H19.2, PPP1R12BP1, ZNF284, TRIM71, SCUBE1, UBE2HP1, SEC63P2, MTHFD2P1, RP11-266E8.2, MTATP8P2, LARP1BP1, RP11-329N22.2, CTD-2299E8.1, TTC39C,
RP11-883G10.1, RP11-534I8.1, PPM1N, BRD7P1, AK6P2, RPL7AP69, ZNF257, RP6-159A1.2, PRAMEF17, RP11-93O17.2, ZNF736P11Y, RP3-455H14.1, AC008686.1, OR7E55P, PSMC1P3, RP11-113I24.1, RP11-1217F2.22, RPS5P7, CELF5, RP11-350G24.2, RP11-307L3.2, RP11-382J24.2, CYCSP35, FARSBP1, HTATSF1P1,
RP13-383K5.4, RP11-472B18.1, TSPY5P, OR8B5P, OR7E35P, IMPDH1P6, RP11-703I16.3, OR7E148P, RP11-66N5.2, CRB1, ZNF43, KRTAP5-4, RND2, PGK1P2, CCNDBP1, AC091493.1, SLC35G3, RHD, CT55, RP11-628J14.1, MSX1, IFNL3P1, FMR1, RP11-548N1.1, VEZF1P1,
MTND4P13, RPS20P35, NIFKP4, PPIL6, OFD1P17, TBR1, INTS6, ADRB1, OR7E21P, TMEM239, RPL5P14, AC017078.1, RNASEH2B, RPL7AP64, KLLN, MYO3B, EYA1, SYCP3, RPL23AP19, PPP1R2B, RP4-775C13.1, TPT1P12, RP11-364M6.1, ADNP, SULT1A1,
RP11-309P22.1, RP11-354K4.1, MS4A10, FGF18, ZNF876P, RP11-342F17.2, RBPJ, FAM110D, HNRNPA1P47, PRSS3P1, CIBAR1P1, TNIP3, RPL6P21, ZNF737, RP11-383G6.4, TEX56P, GDPGP1, RP11-119F7.3, RP11-494M8.1, EEF1A1P31, SPATA6, KXD1, RP11-349N19.2, RP5-994D16.11, DSCR8
